# t63-testes_male_1w

Organism: Rattus norvegicus (genes given as human orthologs)
Source: Harmonizome dataset MoTrPAC Rat Endurance Exercise Training
Set type: tissue sample
Association: gene-tissue sample association by differential expression of gene across tissue samples
Measurement: gene expression by RNA-seq

rat tissue sample identified by [tissue]_[sex]_[age in weeks] (Molecular Transducers of Physical Activity Consortium)

High expression (2):
PRM2, SERPINA1

Low expression (3):
KNOP1, CCT8L1P, FNDC11
